Phenotype: Delayed ossification of carpal bones
Species: Homo sapiens
Database: Human Phenotype Ontology gene annotations
Description: Ossification of carpal bones occurs later than age-adjusted norms.
Identifier: HP:0001216
Synonyms: Carpal delayed ossification; Delayed carpal bone age; Delayed carpal ossification; Delayed maturation of carpal bones
Parent terms: is a Abnormality of carpal bone ossification

Genes with this phenotype in their diseases (20):
- EXOC6B (exocyst complex component 6B): spondyloepimetaphyseal dysplasia with joint laxity, type 3 (OMIM:618395, 2/2)
- BGN (biglycan): X-linked spondyloepimetaphyseal dysplasia (OMIM:300106)
- IHH (Indian hedgehog signaling molecule): acrocapitofemoral dysplasia (OMIM:607778, 5/5)
- FLNB (filamin B): Spondylocarpotarsal synostosis (ORPHA:3275, occasional)
- PTH1R (parathyroid hormone 1 receptor): Eiken syndrome (OMIM:600002, 1/1)
- CBFB (core-binding factor subunit beta): cleidocranial dysplasia 2 (OMIM:620099, 3/3)
- RMRP (RNA component of mitochondrial RNA processing endoribonuclease): anauxetic dysplasia 1 (OMIM:607095, 1/1)
- COL2A1 (collagen type II alpha 1 chain): Spondyloepimetaphyseal dysplasia congenita, Strudwick type (ORPHA:93346, occasional)
- MBTPS1 (membrane bound transcription factor peptidase, site 1): spondyloepiphyseal dysplasia, kondo-fu type (OMIM:618392, 1/1)
- TRIP11 (thyroid hormone receptor interactor 11): Odontochondrodysplasia 1 (OMIM:184260)
- TONSL (tonsoku like, DNA repair protein): spondyloepimetaphyseal dysplasia, sponastrime type (OMIM:271510)
- MATN3 (matrilin 3): multiple epiphyseal dysplasia type 5 (OMIM:607078)
- PIGV (phosphatidylinositol glycan anchor biosynthesis class V): hyperphosphatasia with impaired intellectual development syndrome 1 (OMIM:239300, 2/3)
- BNIP1 (BCL2 interacting protein 1): spondyloepiphyseal dysplasia, Holling type (OMIM:621345, 1/1)
- UFSP2 (UFM1 specific peptidase 2): spondyloepimetaphyseal dysplasia, di rocco type (OMIM:617974)
- HOXA13 (homeobox A13): hand-foot-genital syndrome (OMIM:140000)
- LONP1 (lon peptidase 1, mitochondrial): CODAS syndrome (OMIM:600373)
- TRPV4 (transient receptor potential cation channel subfamily V member 4): spondylometaphyseal dysplasia, Kozlowski type (OMIM:184252, 4/4)
- EXTL3 (exostosin like glycosyltransferase 3): immunoskeletal dysplasia with neurodevelopmental abnormalities (OMIM:617425, 5/9)
- MYH3 (myosin heavy chain 3): Spondylocarpotarsal synostosis (ORPHA:3275, occasional)
